# somatoform disorder

Organism: Homo sapiens
Source: Rat Genome Database disease ontology annotations
Evidence codes: EXP inferred from experiment

A disease of mental health that involves physical symptoms suggesting a physical illness where the biological or medical cause of the symptoms is indeterminate.

Genes annotated directly (1):
- IFNA2 (interferon alpha 2): EXP from CTD PMID:12297606

Further genes annotated to more specific terms (79):
- POGZ (pogo transposable element derived with ZNF domain)
- SATB2 (SATB homeobox 2)
- OPRM1 (opioid receptor mu 1)
- NEXMIF (neurite extension and migration factor)
- MED13 (mediator complex subunit 13)
- PAK3 (p21 (RAC1) activated kinase 3)
- CREBBP (CREB binding lysine acetyltransferase)
- KDM6A (lysine demethylase 6A)
- SON (SON DNA and RNA binding protein)
- HSPA5 (heat shock protein family A (Hsp70) member 5)
- NLGN4X (neuroligin 4 X-linked)
- SHANK3 (SH3 and multiple ankyrin repeat domains 3)
- PTEN (phosphatase and tensin homolog)
- SETD1A (SET domain containing 1A, histone lysine methyltransferase)
- COL4A1 (collagen type IV alpha 1 chain)
- TAF1 (TATA-box binding protein associated factor 1)
- STXBP1 (syntaxin binding protein 1)
- CLDN19 (claudin 19)
- NRXN2 (neurexin 2)
- BRWD3 (bromodomain and WD repeat domain containing 3)
- DENND5A (DENN domain containing 5A)
- CLCN3 (Cl-/H+ antiporter 3)
- CDK13 (cyclin dependent kinase 13)
- MED17 (mediator complex subunit 17)
- LMBRD2 (LMBR1 domain containing 2)
- UNC45B (unc-45 myosin chaperone B)
- NPPB (natriuretic peptide B)
- SHANK2 (SH3 and multiple ankyrin repeat domains 2)
- THOC2 (THO complex subunit 2)
- KMT2D (lysine methyltransferase 2D)
- CYB561 (cytochrome b561)
- RRAS2 (RAS related 2)
- KAT6B (lysine acetyltransferase 6B)
- MED12 (mediator complex subunit 12)
- GNB3 (G protein subunit beta 3)
- OPRD1 (opioid receptor delta 1)
- MECP2 (methyl-CpG binding protein 2)
- GNAS (GNAS complex locus)
- MT-ND2 (mitochondrially encoded NADH dehydrogenase 2)
- CASQ2 (calsequestrin 2)
- KMT2A (lysine methyltransferase 2A)
- ZMYND11 (zinc finger MYND-type containing 11)
- RPS6KA3 (ribosomal protein S6 kinase A3)
- ABCB1 (ATP binding cassette subfamily B member 1)
- L1CAM (L1 cell adhesion molecule)
- ZNF462 (zinc finger protein 462)
- VCP (valosin containing protein)
- PGAP3 (post-GPI attachment to proteins phospholipase 3)
- NFIA (nuclear factor I A)
- KANSL1 (KAT8 regulatory NSL complex subunit 1)
- SLC6A2 (solute carrier family 6 member 2)
- PPP3CA (protein phosphatase 3 catalytic subunit alpha)
- DOCK1 (dedicator of cytokinesis 1)
- USP9X (ubiquitin specific peptidase 9 X-linked)
- KDM5C (lysine demethylase 5C)
- RYR1 (ryanodine receptor 1)
- DIS3L2 (DIS3 like 3'-5' exoribonuclease 2)
- TCF4 (transcription factor 4)
- BPTF (bromodomain PHD finger transcription factor)
- MED13L (mediator complex subunit 13L)
- ACTN2 (actinin alpha 2)
- NSD1 (nuclear receptor binding SET domain protein 1)
- COL2A1 (collagen type II alpha 1 chain)
- KAT6A (lysine acetyltransferase 6A)
- CELSR1 (cadherin EGF LAG seven-pass G-type receptor 1)
- SLC25A26 (solute carrier family 25 member 26)
- GABRA2 (gamma-aminobutyric acid type A receptor subunit alpha2)
- NFIB (nuclear factor I B)
- MYT1L (myelin transcription factor 1 like)
- HIVEP2 (HIVEP zinc finger 2)
- CTCF (CCCTC-binding factor)
- NFIX (nuclear factor I X)
- DBH (dopamine beta-hydroxylase)
- SCN1A (sodium voltage-gated channel alpha subunit 1)
- SETD5 (SET domain containing 5)
- PRR12 (proline rich 12)
- NRXN1 (neurexin 1)
- ASH1L (ASH1 like histone lysine methyltransferase)
- WAC (WW domain containing adaptor with coiled-coil)

Identifier: DOID:4737
Synonyms: Briquet syndrome; medically unexplained syndrome; medically unexplained syndromes; physiological malfunction arising from mental factor; psychophysiological disorder; psychophysiological disorders
Parent terms: is a disease of mental health; is a Neurologic Manifestations
Child terms with annotated genes: body dysmorphic disorder (65); neurocirculatory asthenia (15)
